GO term: stereocilium coat
Species: Canis lupus familiaris
Database: Gene Ontology annotations
Description: A glycocalyx on the the endolymphatic surface of a cochlear hair cell that coats the external surface of each stereocilium and maintains a small distance between adjacent stereocilia in the bundle.
Identifier: GO:0120234
Synonyms: stereocilium glycocalyx
Parent terms: is a glycocalyx
Aspect: cellular component
Evidence codes: IEA electronic annotation

Genes annotated directly (1):
- PKHD1L1 (PKHD1 like 1): located in, IEA
